Organism: Mus musculus
Source: miEAA, miRBase Seed family mature

microRNAs (1):
mmu-miR-764-5p

microRNA set: GUGCUCA
